HCK (HCK proto-oncogene, Src family tyrosine kinase)
Homo sapiens, KEA3, STRING.bind library

Content: physical partners from STRING

Interacting proteins (111):
A1BG-AS1, ABL1, AGT, ARRB1, ARRB2, BIRC6, BLK, BLNK, BTK, CASK, CBL, CBLB, CBLC, CCL11, CCL4, CD4, CRK, CRKL, CXCL12, CXCL8, CXCR1, DIAPH1, DIAPH2, DLG5, EDN1,
EFNA5, EFNB1, EGFR, ELMO1, EPHA3, EPHA4, EPHA5, EPHA6, EPHA7, EPHB1, EPHB2, F2, FGR, FLOT1, FN1, FYN, GNAI2, GRAP, GRAP2, GRAPL, GRB2, GRID2IP, HSP90AA1, HSP90AB1, IGDCC3,
IL3, IL6, IL6R, IL6ST, INPPL1, ITGAM, ITGB1, ITGB2, ITK, JAK1, LAT, LCK, LMO4, LNX1, LRIT1, LRIT3, LYN, MAGI3, MAP2K1, MAP2K2, MAP2K5, MATK, MTG1, PATJ, PDGFB,
PDGFRB, PDZD2, PIK3CA, PIK3CB, PIK3CD, PIK3R1, PIK3R2, PIK3R3, PLAUR, PLCG1, PLCG2, PRAM1, PTPRQ, RAPGEF1, RASA1, RPS3, RXRA, S100B, SGK3, SHC1, SHC2, SHC3, SHC4, SKAP2, SPI1,
SRC, SYK, TP53, TRAP1, VAV1, VAV2, VAV3, WAS, WASL, YES1, ZAP70
